Gene list: PMC4509139 F3
Species: Homo sapiens
Database: Enrichr library PFOCR Pathways 2023
Study: PMC4509139
Set type: genes read from a pathway figure of a published paper
Resource: https://pfocr.wikipathways.org/

Genes (9):
- APC (APC regulator of Wnt signaling pathway)
- BAMBI (BMP and activin membrane bound inhibitor)
- CER1 (cerberus 1, DAN family BMP antagonist)
- ING4 (inhibitor of growth family member 4)
- NLK (nemo like kinase)
- ROCK2 (Rho associated coiled-coil containing protein kinase 2)
- SMAD3 (SMAD family member 3)
- SMAD4 (SMAD family member 4)
- SOST (sclerostin)
